# chondrodysplasia with platyspondyly, distinctive brachydactyly, hydrocephaly, and microphthalmia

Organism: Homo sapiens
Source: Rat Genome Database disease ontology annotations
Evidence codes: IAGP association of genotype and phenotype

A syndrome characterized by chondrodysplasia associated with other features including intrauterine growth retardation, hydrocephaly, macrocephaly, frontal bossing, microphthalmia, small low-set ears, and short flat nose that has material basis in heterozygous mutation in the HDAC6 gene on chromosome Xp11.23.

Genes annotated directly (1):
- HDAC6 (histone deacetylase 6): IAGP from ClinVar; IAGP from OMIM; IAGP from ClinVar PMID:20181727; 2 more

Identifier: DOID:0112106
Synonyms: X-linked dominant chondrodysplasia, Chassaing-Lacombe type; X-linked dominant chondrodysplasia-hydrocephaly-microphthalmia syndrome
Parent terms: is a brachydactyly; is a X-linked chondrodysplasia punctata 2; is a microphthalmia; is a hydrocephalus
